GO term: hydrolase activity, acting on acid anhydrides
Species: Candidozyma auris
Database: Gene Ontology annotations
Description: Catalysis of the hydrolysis of any acid anhydride.
Identifier: GO:0016817
Parent terms: is a hydrolase activity
Child terms with annotated genes: hydrolase activity, acting on acid anhydrides, in phosphorus-containing anhydrides (299)
Aspect: molecular function
Evidence codes: IEA electronic annotation

Genes annotated directly: enables, IEA (5):
CJI97_003801, CJI97_000488, CJI97_002157, B9J08_000488, B9J08_003727

Further genes annotated to more specific terms (299):
B9J08_000018, B9J08_000032, B9J08_000092, B9J08_000105, B9J08_000175, B9J08_000187, B9J08_000223, B9J08_000264, B9J08_000287, B9J08_000435, B9J08_000573, B9J08_000646, B9J08_000657, B9J08_000659, B9J08_000670, B9J08_000705, B9J08_000719, B9J08_000818, B9J08_000880, B9J08_000912, B9J08_000924, B9J08_000960, B9J08_000969, B9J08_000979, B9J08_001105,
B9J08_001136, B9J08_001141, B9J08_001217, B9J08_001258, B9J08_001271, B9J08_001297, B9J08_001338, B9J08_001343, B9J08_001442, B9J08_001461, B9J08_001581, B9J08_001704, B9J08_001724, B9J08_001774, B9J08_001842, B9J08_001893, B9J08_001899, B9J08_001939, B9J08_002009, B9J08_002070, B9J08_002088, B9J08_002126, B9J08_002146, B9J08_002173, B9J08_002193,
B9J08_002197, B9J08_002212, B9J08_002232, B9J08_002299, B9J08_002346, B9J08_002388, B9J08_002399, B9J08_002424, B9J08_002491, B9J08_002554, B9J08_002607, B9J08_002615, B9J08_002618, B9J08_002647, B9J08_002675, B9J08_002823, B9J08_002855, B9J08_003172, B9J08_003189, B9J08_003262, B9J08_003323, B9J08_003327, B9J08_003338, B9J08_003361, B9J08_003467,
B9J08_003610, B9J08_003663, B9J08_003771, B9J08_003774, B9J08_003778, B9J08_003808, B9J08_003828, B9J08_003832, B9J08_003834, B9J08_003892, B9J08_003894, B9J08_003896, B9J08_003993, B9J08_004108, B9J08_004147, B9J08_004231, B9J08_004294, B9J08_004319, B9J08_004338, B9J08_004344, B9J08_004430, B9J08_004446, B9J08_004452, B9J08_004504, B9J08_004524,
B9J08_004579, B9J08_004721, B9J08_004726, B9J08_004739, B9J08_004766, B9J08_004850, B9J08_004853, B9J08_004913, B9J08_004932, B9J08_004970, B9J08_004992, B9J08_005033, B9J08_005042, B9J08_005044, B9J08_005115, B9J08_005166, B9J08_005186, B9J08_005190, B9J08_005258, B9J08_005341, B9J08_005418, B9J08_005430, B9J08_005436, B9J08_005452, B9J08_005478,
CDR1, CDR2, CDR4, CJI97_000039, CJI97_000051, CJI97_000087, CJI97_000092, CJI97_000097, CJI97_000103, CJI97_000114, CJI97_000116, CJI97_000167, CJI97_000190, CJI97_000216, CJI97_000270, CJI97_000288, CJI97_000300, CJI97_000355, CJI97_000431, CJI97_000442, CJI97_000476, CJI97_000479, CJI97_000480, CJI97_000499, CJI97_000576,
CJI97_000645, CJI97_000659, CJI97_000661, CJI97_000706, CJI97_000825, CJI97_000836, CJI97_000898, CJI97_000964, CJI97_001021, CJI97_001128, CJI97_001162, CJI97_001261, CJI97_001266, CJI97_001320, CJI97_001348, CJI97_001389, CJI97_001429, CJI97_001481, CJI97_001498, CJI97_001501, CJI97_001504, CJI97_001521, CJI97_001551, CJI97_001560, CJI97_001585,
CJI97_001589, CJI97_001635, CJI97_001749, CJI97_001830, CJI97_001872, CJI97_001933, CJI97_001943, CJI97_001958, CJI97_001968, CJI97_001995, CJI97_002211, CJI97_002232, CJI97_002279, CJI97_002366, CJI97_002377, CJI97_002385, CJI97_002435, CJI97_002474, CJI97_002503, CJI97_002554, CJI97_002560, CJI97_002566, CJI97_002600, CJI97_002619, CJI97_002661,
CJI97_002669, CJI97_002672, CJI97_002688, CJI97_002728, CJI97_002754, CJI97_002759, CJI97_002777, CJI97_002827, CJI97_002869, CJI97_002879, CJI97_002911, CJI97_003040, CJI97_003054, CJI97_003167, CJI97_003177, CJI97_003202, CJI97_003244, CJI97_003295, CJI97_003313, CJI97_003320, CJI97_003337, CJI97_003398, CJI97_003402, CJI97_003413, CJI97_003434,
CJI97_003436, CJI97_003505, CJI97_003520, CJI97_003537, CJI97_003541, CJI97_003582, CJI97_003672, CJI97_003683, CJI97_003707, CJI97_003738, CJI97_003742, CJI97_003846, CJI97_003850, CJI97_003856, CJI97_003867, CJI97_003880, CJI97_003890, CJI97_003905, CJI97_003907, CJI97_003961, CJI97_004037, CJI97_004051, CJI97_004125, CJI97_004127, CJI97_004129,
CJI97_004136, CJI97_004162, CJI97_004171, CJI97_004192, CJI97_004210, CJI97_004295, CJI97_004347, CJI97_004357, CJI97_004383, CJI97_004464, CJI97_004483, CJI97_004494, CJI97_004510, CJI97_004516, CJI97_004602, CJI97_004730, CJI97_004842, CJI97_004871, CJI97_004873, CJI97_004928, CJI97_004948, CJI97_004953, CJI97_004997, CJI97_005016, CJI97_005038,
CJI97_005039, CJI97_005114, CJI97_005117, CJI97_005128, CJI97_005250, CJI97_005270, CJI97_005274, CJI97_005340, CJI97_005501, CJI97_005513, CJI97_005519, CJI97_005535, CJI97_005547, CJI97_005559, CJI97_005561, CJI97_005604, CJI97_005702, CJI97_005705, MDR1, PMR1, RAD51, RAS1, SNQ2, STE6
